HDAC2 (histone deacetylase 2) (part 7 of 10)
Homo sapiens, GTRD 20.06

Method: at least one ChIP-seq meta-cluster of the factor in the promoter, -1000 to +100 bp from the transcription start site

Bound genes, continued:
ENSG00000258507, ALX1, AL162591.2, IQGAP2-AS1, KCNQ2, ATAD2B, NEK2, CHD7, MIR1293, ULK4, LINC01098, ZDHHC5, SMAP2, VPS13A-AS1, DNAJC9-AS1, LEKR1, UCHL1, AC116609.2, S100A11, ROMO1, LINC02612, SECISBP2L, LYPD6, ENSG00000269153, DCPH1,
CHST8, ACKR2, AC091045.1, CCDC126, ZNF493, PPIE, ENSG00000228958, ENSG00000233891, GPC5, CAMP, CFAP221, LINC02324, ENSG00000227953, ECT2L, ENSG00000268186, STXBP3, TNFRSF14, C9orf78, NDUFB7, ZNF514, ENSG00000224086, LDHA, PHACTR1, LRRC51, RNU6-945P,
NUCLEOLIN, ZNF431, ENSG00000273721, AC112220.2, PARP4, ENSG00000231542, SSBP2, ENSG00000248585, ENSG00000237749, LINC01115, GALNT13, MMEL1, PCLAF, ETV1, ENSG00000244668, AC026691.1, AL109838.1, LINC01235, ENSG00000184414, RNF34, HEY1, FAM86FP, ENSG00000256248, SLC35H1, CCDC15,
SLC41A2, POLDIP3, AC051649.1, AC005280.1, SLC7A2, AC137590.2, MTERF1, ERVK3-1, TECPR1, ASB5, KLC4, APLN, NACAD, DNMT1, MSL3P1, LPIN3, AC022154.1, RAD51D, UQCR10, TGIF2-RAB5IF, OR7E47P, IL13RA1, ENSG00000255169, ANGPTL1, PPP1R10,
AC009686.1, RNF114, MAGI2, USP29, ZNF468, RRBP1P1, ANKRD20A3P, SLC22A6, NFXL1, SCP2D1, STIM2, ENSG00000263096, MORC2, RAI2, AC092484.1, ENSG00000279450, ADIPOR1, LAMB3, FOXO6-AS1, AC080075.1, CATSPERT, TCEA2, SAP30L-AS1, AK7, POLM,
ZNF304, ENSG00000256827, CEP104, ENSG00000276074, CD53, STUB1-DT, MIR4259, AL160313.1, STX16, PRXL2B, RGMA, NHLRC4, MIMS1, RNU6-1128P, ENSG00000225978, DPEP3, ENSG00000267676, MSANTD2-AS1, ENSG00000226886, TMEFF2, ZDHHC13, SOCS3, ATP5PD, SLC26A9, CST6,
PPOX, FST, PEX10, IMMP2L, SPRING1P3, CEACAM7, HOXD8, RNU6-813P, HSPB8, RN7SL275P, AL139120.1, CCDC38, RN7SL832P, TEC, PDK4, AP5B1, ENSG00000250129, KIN, ENSG00000176289, EIF3H, LINC01551, RNA5SP444, HOXA9, TRIM22, SLC38A12,
PMPCA, PCDH10, MARCHF4, ZMAT2, CANT1, CDC42, LNPK, CHRM5, ARHGEF15, HCP5, RGS6, MADD-AS1, CRNKL1, ENSG00000246250, PSMA3-AS1, ENSG00000258653, AC100871.2, ADSL, RND3, SPECC1-DT, EGR2, TGFBR3, ENSG00000223884, AC110023.1, PCSK6-AS1,
ENSG00000248702, GBX1, ALKBH3, OSBPL10-AS1, ENSG00000231424, CHLSN, RNU6-1262P, ZNF37A, MKRN3, ENSG00000251838, C19orf44, SMAD9, AC007610.2, S100P, UFM1, LEMD2, ENSG00000225914, H6PD, RUBCN, UCN, LINC02609, GEMIN6, ENSG00000224063, CCDC12, UBE2V1P4,
CASC8, ENSG00000230237, AL132857.1, TCAP, AC079610.1, POLK, AP000915.1, ENSG00000255054, AL139035.1, TLN1, GH1, RNU6-237P, AL596094.1, TM9SF4, ENSG00000253271, RORA, ENSG00000261071, ENSG00000256861, TRIDDENT, ENSG00000239670, PNPT1, AC106820.4, COG6, SLC25A4, SEPHS2,
ITGA1, LAMP1, LINC01474, AC020928.2, ENSG00000272822, CNTN1, ATP6AP1, CDKN1B, LINC01562, ZNF207, KRT4, ENSG00000254791, RRP1, SPRYD3, UBR2, AC104794.5, RPL8, TCL1A, ZNF443, NOTCH2NLA, PANK1, ENSG00000230571, KDM4B, SCRN1, ZNF638,
PRSS12, ZNF189, GTF2I-AS1, MAPRE3, ZNF595, ZFHX4-AS1, AC074050.2, EPHA2, VPS13B-DT, LINC02212, ENSG00000280050, ARHGAP22, LOC124901612, LOC101927609, TJP2, TUBG1P, VPS26CP1, HSPA14, GET3, ENSG00000254456, ENSG00000261575, CHIAP2, RAN, AC108449.1, FAM167A,
CCDC154, AL031281.2, INSM2, PRDX5P1, GATAD2A, RNA5SP404, BCAS2, LIF-AS2, PELI2, NDUFB6, AGTR1, ENSG00000279601, KCNH8, AHCTF1, LOC105374308, ANKLE1, GRK5, CPT1A, TOM1L2, ENSG00000248159, ENSG00000240759, ENSG00000272145, DNAJC16, KIRREL1, GBX2,
ENSG00000206976, RNU6-601P, ENSG00000262728, NUP85, STPG3-AS1, MIR4328, ASH2L, ENSG00000204053, GDI2, HCFC1, ACVR1B, SLITRK2, ENSG00000283263, ETNK1, SEL1L, SSU72-AS1, AL008718.2, TMEM120A, MYCNUT, PPARD, RNU6-949P, ENSG00000273046, EIF3K, RPL9P19, LINC00690,
COL18A1-AS2, RNU6-560P, RNU6-89P, TRGV7, AL355870.1, CTTNBP2NL, LINC01600, ENSG00000277809, LCP2, STXBP4, CLHC1, ABCA5, ARRB1, ENTPD3-AS1, SLC22A14, ENSG00000262539, ENSG00000237107, AC073912.1, TRPC6P7, MAST4, ADAM12, AP2M1, CIMAP3, WDFY4, ENSG00000257718,
ENSG00000267597, GAL3ST2, AL354919.2, POT1, TONSL, ENSG00000226965, CD9, GZMA, ZNF775-AS1, LOC124906345, LBHD2, ENSG00000222174, ENSG00000241859, AFG2A, ENSG00000224167, FBXO32, TBX2, PRKAG2-AS2, ENSG00000257954, TTC6, RN7SKP114, CHRNA6, AC092567.1, EVI5, AC027449.1,
AC092811.1, GPRIN1, ZNF93, POLR2B, LOC124902571, AC079313.2, PLPP3, ENSG00000267102, RAD1, HMGB3, MIF4GD, TTC38, AC005725.1, LIX1L, HEPH, AC079949.1, ENPP6, SLC30A7, ENSG00000270344, LOC105369306, SEPTIN8, AC009522.1, PFDN4, ENSG00000260281, AC006449.6,
RNU6-821P, NGDN, SNCG, ENSG00000280916, BAIAP3, ENSG00000239924, CHCHD2P5, LOC124906551, ARMCX6, CHAD, ENSG00000280132, TMEM225B, ZDHHC22, PDE4B, AC018521.6, KCNG4, ATOX1, FGFR1, MT-TH, CFAP119, TSPAN6, VAMP4, NORAD, ENSG00000242142, MIR297,
VSIG10, DCHS2, ENSG00000276304, MDK, C1orf198, ODAD2, ANKRD24, AC104985.2, PTPRJ, BGLAP, PTGES2, CHKA, AZGP1P1, EEF1B2P6, MBOAT1, CAMLG, IL12A-AS1, AL450992.1, LINC00471, RNA5SP160, AC016405.2, CTNNBIP1, KRT16, CSNK1D, MIR3934,
OR6C70, ZUP1, ENSG00000259637, RPS20P29, THBS2, LSM12, GPR161, HPD, GPKOW, AC025252.1, SUV39H1, MIR27A, MPPE1P2, SNORD35B, ENSG00000262302, ANP32B, LOC102724087, AL513327.1, C2CD4C, PHACTR4, ZNF577, BCRP4, YAE1, MSN, AC005041.3,
HIGD1AP13, CCP110, NANS, DIS3, PIWIL4, ENSG00000256591, LOC389199, AC093010.2, FBRS, ENSG00000244879, NEFM, ADORA2A-AS1, AC010834.1, ZEB1, DPH5-DT, CYP39A1, RNFT1, SAV1, LRRC36, AC090099.1, ENSG00000269014, HECW1, CBY1, PIN4, PRRT3,
INSRR, ADGRB3, LDHD, TFR2, CCDC92B, STAC2, PCSK9, MIR3189, AC098484.2, ILF2P1, AC111170.1, F12, ENOSF1, AC026401.1, GLI4, NOLC1, TADA2A, FOSL2, N4BP2L1, CXorf65, HSP90AA1, AL606970.1, BACH2, JRK, DDX18,
AC091917.1, ITGA8, REXO5, DGKB, ENSG00000276208, SLC66A2, FIRRM, ESR1, ENSG00000239523, SEMA6D, ENDOD1, LINC01993, SAP30-DT, P2RY1, WIPF1, TLE3, ENSG00000249539, ENSG00000245156, BNIPL, MACO1, MIR6500, RHOG, DPY19L2P4, UFC1, USP37,
EXOSC9, PRSS48, TRIM61, DUSP9, ARNT2-DT, ENSG00000231409, ENSG00000273998, LRP11-AS1, ZNF804A, GPR19, ENSG00000263958, VTRNA2-1, DOCK8, AP000842.1, TPT1, RN7SL672P, SNORD23, CNDP2, SRBD1, PARLP2, ZNF8, MIR548D2, ENSG00000264057, LINC01036, ENSG00000243024,
AL110115.2, CROCCP2, MIR1284, AC023300.1, ENSG00000178636, ZNF691, DNAH14, KDM6A, NCDN, EIF2B2, RHOBTB2, GBGT1, DNAAF1, SEPTIN10, ACACA, EEIG1, TMEM14A, RASIP1, AC010333.3, DYSF, PEDS1, RNU7-47P, MT-TS2, LRRTM2, RPS6KL1,
CPAP, AC108868.2, KALRN, ZRANB2, AC069503.1, ABHD13, KIAA0753, AC021242.3, ENSG00000281295, SEPHS1, ABCA1, LAMC2, LOC124905716, GXYLT2, BOLA1, NEK7, NOA1, PAK1, ENSG00000277112, ENSG00000133808, SERINC2, D2HGDH, RRP9, ENSG00000255968, GALNT7-DT,
RAB21, TMEM132D, RPL14, COMMD3, H2BC15, CYSRT1, WFDC1, DNAJC5G, SWAP70, SEC1P, RPRM, PDZRN4, TUBGCP5, ENSG00000271192, PPP2R3C, RBP2, ZFHX4, AC009148.1, EPHA1, EPM2A-DT, RAB43, RNU2-17P, MYL12-AS1, KIAA1614-AS1, AL450344.3,
LIN28B, MTCL3, AL031280.1, AC007686.3, AFAP1L1, GBA1, PAG1, LINC00457, UBOX5-AS1, REX1BD, SMIM29, LOC100422399, WDR64, ENSG00000272645, ZBBX, AC092139.1, SLC7A13, ENSG00000253047, OTOG, SNTB2, TMEM175, ARHGAP24, ENSG00000234193, BBS2, XRN2,
ATG4D, USP35, EEF1A1, AGAP3, TRIM16, PPM1G, RDH13, EEF1D, CRLF3, RASGRF2, DEPTOR, RSRP1, PTPRN2, COMMD5P1, RPL14P2, ENSG00000226756, ULK2, SLC2A4, ENSG00000267340, BTRC, PDCL3, HNRNPD, ENSG00000280354, LOXL1, AL356608.1,
GAPDHS, PHF19, CRYL1, VAMP7, FKBP1B, RN7SL441P, ENSG00000220541, AL158835.2, TMEM219, LOC124903031, AC234917.1, LOC124902629, ENSG00000237775, KRTAP29-1, H2AC11, NHERF2, RIN1, PLAA, HERC2P2, ISL1, RNU6-678P, SNORA74, PLCE1, LOC105370777, MSANTD3,
HSD17B3-AS1, ENSG00000273049, CYP4F12, RNU6-752P, LOC100132857, ENSG00000225194, PHKG1, ENSG00000260650, AL356859.1, RRAD, NPPC, IRAG1-AS1, FNDC3A, RERG, LINC02950, CGGBP1, PON1, AC125613.1, TUT4, ENSG00000238138, LINC01781, RBM42, HLA-V, FYRD1, ANKRD44,
LOC124900430, ABCF3, BAZ2B, ZMYM5, RAB42, CAP1, PABIR2, GRIK4, TMEM9B, CDC42EP1, SLC1A4, WDTC1, PIK3R5, ATP5MF-PTCD1, LMTK2, ENSG00000237276, TANGO6, AVP, FRG2KP, PIGS, ENSG00000174495, AC135050.5, POLR1E, TMPRSS4, AP000894.4,
CBR4, ENSG00000279829, ENSG00000226933, WNT9B, ENSG00000225742, ABCA3, ENSG00000270562, AC015712.7, LARP4B, VPS13D, RAB5C, ANKRD11, COL13A1, DCLK1, TBC1D3P1-DHX40P1, ARHGEF11, AC105935.2, MSTO1, AC003102.1, MED21, NHSL1, ARHGAP32, SEMA3D, PNLIP, ENSG00000258825,
C8orf34, ENSG00000276057, PPP2R5D, AL031600.2, ENSG00000231304, CHEK1, TFIP11, TATDN2, PCGF3, SKIC2, RNU7-35P, FBXO43, GJD3, ARMC3, AC063977.6, LBX1-AS1, FOXP4, ATP5MF, METTL18, SPIN4, RNU6-193P, ZNF551, TMEM231, ZNF670-ZNF695, DHDDS,
PPIL1, GALC, TTC14-DT, FBXO11, EVX1-AS, SHTN1, FAR2, BLTP3A, ENSG00000267685, ZNF230, RNU6-1276P, SMARCE1, CAPZA2, EOLA1, HYCC1, ACKR5, RNVU1-19, CLDN19, ZNF700, ZXDC, SPMIP6, SYT5, CACNG4, TMED9, ENSG00000254275,
RIN3, NTN1, TENT2, OSR1, B9D2, ENSG00000280113, DHX38, REL, HACL2, C1orf116, FGG, TFG, LINC02268, TNS2-AS1, QPRT, AC131956.2, MLLT1, RPL38, LOC105379301, MIR616, HSD17B7, ENSG00000224003, ENSG00000278083, MAP1A, ENSG00000229906,
KPTN, ENSG00000254010, MADCAM1, LINC03146, PLEKHO1, A2M, CRIPTO, CYB5R5, ZNF324B, AC004908.2, AP003680.1, SRRM3, ATP5F1A, ENSG00000213160, RPS18P14, ZNF319, MIR183, CXCL8, AP000944.1, CLCNKB, AC005703.1, RNU6-682P, H3C6, RNU6-240P, GPR179,
ZSCAN32, SNORA80C, COMMD2, CAVIN4, ADTRP, KRABD2, SYNM, ENSG00000233639, PRR23C, LINC03048, AC007993.2, DOK1, DNAJB8, ZNF674-AS1, FBN1, SIK3, ATP1B3, JADE2, RNU6-169P, RPS21P1, ENSG00000224834, TPRG1LP1, TRPV5, FRAT1, ENSG00000279609,
ACTR10, ZNF440, REEP5, TYW5, ENSG00000253330, ENSG00000275406, CYC1, LAMA3, SNORD4A, CPSF3, ENSG00000230952, XNDC1N, LINC02524, MT3, AC011990.1, AL162497.1, OSCAR, AC025271.3, IFITM10, STYXL1, MIR1246, TM6SF1, ENSG00000250448, LOC124900267, AP006621.1,
ENSG00000234122, PDZD11, ENSG00000227028, LOC100128993, RPL13P7, ENSG00000259409, RTCA, RNU6-880P, ZFAND6, ENSG00000227857, DANT2, DRC9, GLG1, MPIG6B, ENSG00000257905, PKNOX2, LINC01149, LINC02240, AC034187.1, BEND7, AC105206.1, IFT172, ENSG00000271581, DYNC2LI1, TXNDC2,
LOC124903387, ENSG00000227907, CH25H, TSC22D2, LINC01134, ENSG00000278200, RNU1-75P, GPRC5D-AS1, AC123595.2, LOC100128093, LOC101927413, RPS2P46, SYNGAP1, ENSG00000213740, PPP1R14A, RN7SL265P, H3P20, FAR2-AS1, AVIL, BCORL1, SMTN, OSBPL1A, RN7SKP54, ZBTB45, SNORC,
MAML1, ALOX5AP, MT1F, CYP4X1, SYDE1, ARHGAP27P1-BPTFP1-KPNA2P3, SRRT, AC068057.1, AC015688.6, SFXN2, SNORA59A, LDB3, EIPR1, AC007250.1, CD79A, LINC00685, ENSG00000259685, MAPK10, CLIP1, ENSG00000260157, VKORC1L1, AC104461.1, PSMD12, AL023693.1, SLC5A5,
ENSG00000225249, LINC02396, GPX8, LOC100505985, TOP1MT, DPP3, OPLAH, AC073052.2, ANKRD22, TIMM44, ENSG00000233937, NPY2R, AL353699.1, C17orf100, ZNF620, MIR320B1, RF02164, SRD5A1, ENSG00000266844, LINC02965, PICALM, PCDHB2, TDRKH, NPM2, RAB13,
ENSG00000188850, CFAP45, CCL16, RASL10A, TTC23L-AS1, DPY19L4, ADRA2A, AC004817.3, OTOA, ENSG00000213630, ENSG00000163602, ENSG00000233877, KLHDC3, DUSP16, TMEM232, SCDAL, RIC1, ENSG00000266865, DNPEP, ENSG00000235363, LINC02583, BCAT1, CU104787.1, LOC101928782, ZNF480,
PTPDC1, TMEM11, AL590385.1, RIOK1, LRCH1, ZBTB8B, ENSG00000225779, TRIM45, MAB21L3, CLIC4, GTPBP2, TNNC1, RPS15AP20, UBE2J1, ZDHHC17, ENSG00000251685, RNU6-1195P, BLOC1S5, AC073283.2, TUSC2, LIMK1, ARG1, SIMC1, TLR6, WHRN,
GCNT2, AKAP19, AC068025.1, NUDT1, CCDC22, PEX7, ENSG00000245910, OSBPL10, SEC22C, PIK3R5-DT, PDE11A, AARS1, ENSG00000271099, ENSG00000258552, SHBG, MIR4799, ENSG00000237854, AATF, FKBP4, TMEM88, MIR4515, ACE, FIRRE, DHRS7, PET100,
FOXD4, RNU6-611P, ETV2, ENSG00000183514, AC020659.2, ENSG00000279329, FAM86HP, AC092675.2, ZNF25-DT, ENSG00000219487, AC016885.2, RNF180, HP1BP3, LINC02386, ENSG00000235035, ZNF19, PTPN3, CCDC134, ENSG00000214439, APOB, SOCS5P2, IFT88, RPL5, PNP, SEPTIN7P9,
TMEM50B, LOC124900375, LOC124909425, ENSG00000233255, LOC124904963, ERLEC1, FOXA3, INTS6L, GGA3, ENSG00000272562, CENPT, CEROX1, LINC01082, FAM53A, LINC01089, MIR548AQ, RPRD1A, ENSG00000232238, TMEM150C, ENSG00000280304, DIP2B, HS3ST3B1, MTA2, RPS2P57, TMEM79,
INTS15, AC098859.2, YIPF2, TSFM, TMEM86A, AC105345.1, ENSG00000265342, CHRNA3, PFKFB4, PRRC1, TTLL5, ENPP4, RAB6B, CSMD1, TLK2P1, LOC105371083, ENSG00000272693, AC246680.1, RB1CC1, HBM, SMPD4P2, SIAH2, PHYHIPL, AP005203.1, RASGEF1A,
SHROOM3, LOC100421257, SLC5A11, ZNF107, PLXNA3, LINC01788, PMEPA1, HCG18, TRAPPC9, PTER, NEPRO-AS1, ZSCAN16, DYRK2, ENSG00000258754, RAD54B, RNU6-437P, AL109933.1, RNU4-82P, RNU11, UTP15, AC108142.1, ZFAT-AS1, DSP, TRMU, RN7SL266P,
GLB1L, SARS1, DDX1, LOC124904154, DGKZ, CYBRD1, PEPD, TUBA1A, ENSG00000279539, GINM1, LINC01716, QTRT2, PRIMA1, HPAT5, ZC3H6, AC114956.3, AC068831.6, MRC2, CD63-AS1, SLC16A7, TUB-AS1, HBQ1, C16orf86, DXO, B3GNT8,
ENSG00000259136, ENSG00000234772, ZNF850, FTOP1, AC104506.1, ATP9B, MTMR12, ENSG00000269032, TNFRSF10A, MIR4437, RPSAP71, ENSG00000239500, H3C7, SLC47A1, CDH3, LINC01973, PLPP1, ZNF442, ENSG00000215067, GPC2, ENSG00000271526, AC063944.3, LINC01514, ITPKC, IRGC,
RRP7A, ZNF385C, RRAS, SEC14L2, RNU7-19P, STAM2, ENSG00000274922, IGLV1-36, EBF2, LOC105379311, ZMIZ2, NOTCH4, PRRT1B, PTPRU, U2SURP, NHS, RBM3, PTP4A1P3, ENSG00000213778, DPPA2, IL10, RC3H2, ENSG00000240429, IMP4, SASH1,
FTX, RNU6-254P, OR1L1, SPR, ENSG00000248511, ENSG00000230866, AC239799.1, AC147067.1, SPNS2, RN7SL167P, PPP1R16A, SEPSECS, AL358473.1, ZNF146, GRM3, CSTBP1, NUP35, SPARCL1, LINC01011, RPL22P3, MIR4306, PCSK5, LMNTD2, MTHFD1, H2AZ2-DT,
ZBTB48, EGF, AC135048.2, CFAP92, ENSG00000275339, ENSG00000250622, ZFP42, SLC16A4, TMEM135, ELANE, MT-TG, ARFGAP1, AP001970.1, ENSG00000267395, SNX2, C1QA, RBM24, LZTFL1, CAGE1, ENSG00000255226, RN7SL793P, AC098850.2, TMEM191A, PFKL, CNPPD1,
GEM, AC145207.1, SSC4D, IRF8, MIR4422, CWH43, RNU6-951P, RNA5SP260, ZGLP1, LOC124900219, EFHB, RPF1, ENSG00000273179, OR52A1, AC051619.7, ENSG00000250344, R3HCC1, RNA5SP106, CFL2, TRIM38, SLC35A3, GREM1, RTF2, COLEC11, ENSG00000250244,
COQ8B, AC121757.1, RIPK1, RNU6-2, TTC41P, PROC, MYT1L, PIGL, LOC124900476, ENSG00000272894, TMEM200B, CHERP, MGAM, ENSG00000261080, ABHD18, KLHL25, MALRD1, FJX1, KANSL3, TCF7, ENSG00000256083, YTHDF2, EXOSC6, DBI, ENSG00000280327,
TGOLN2, ADGRL1-AS1, LOC100419830, NLGN4X, LATS2, ENSG00000270578, PITPNM2, CHL1, LINC03017, SPEN, RRM2B, UBE2W, DNAJA3, WASHC3, KCNK7, RPS7P1, AC118755.2, YWHAH-AS1, TASOR, ASCC3, CENPI, APOC3, AC027682.4, LEMD1-AS1, TNS4,
DOP1A, ARFRP1, MIR3928, MRS2, MEIS1, MFN2, KRAS, ACYP1, LOC124901449, LETM2, ENSG00000280211, ZNF586, SLC25A25, MTCH2P3, SCAMP5, LOC124904687, SEMA5B, ANKS3, ENSG00000233259, DZIP1, USP12, ENSG00000266149, SLC2A6, HSPA2-AS1, DIO3OS,
FRY, IGLV2-28, DTL, EIF3I, ZSCAN22, GNMT, LINC01347, MEF2C-AS2, ENSG00000275527, LLPH-DT, MIATNB, ENSG00000257137, MTCO1P20, AP002761.2, PLA2G4F, COG1, KIF13A, MAP3K3, XPO6, ENSG00000276055, PRR18, FERMT2, NELL2, EOLA2, ENSG00000234279,
BKGD, RPS21P5, TRAV25, BRSK2, ROGDI, RNA5SP429, LCN15, SGPP2, ZNF687-AS1, SEMA7A, LMBRD2, DNAJB5, ENSG00000247699, SPTBN2, POLRMT, UBE2I-AS1, SPEF1, FOXN4, HAPLN2, AC074327.1, LMCD1, MPDU1-AS1, MTX3, POLR2M, SSNA1,
ENSG00000258114, GLP2R, ECHDC2, ENSG00000256633, INSIG2, AP002433.1, NEURL1-AS1, H2AC6, ENSG00000237428, XIAP, ARHGEF9, CHMP4A, AC142472.1, CDR2, SYPL2, PABPN1L, PPIC, TTLL3, ST7L, NUDT6, ENSG00000255093, ENSG00000236343, HNF4A-AS1, LOC101928618, KLB,
FAM174A, LDHBP1, GALNT1, RPL23AP82, MIR4277, ZBTB20, MPP2, KPNA5, ENSG00000229922, CERS6-AS1, TUBA8, AL357314.1, AC008641.1, ASTE1, EZR, ILDR1, ZNF77, NMT2, NAP1L4, KANSL1, SLC38A6, NPC1, AC135895.1, RNU5F-4P, DNAJC11,
FIP1L1, AL117335.1, GMNN, APP-DT, RNU6-999P, ENSG00000213368, DYRK1A, GGACT, ENSG00000267827, ARL10, GOPC, ISL1-DT, SMPD4P1, THOC7, AP000350.6, AC008966.2, ADRA1B, BMP1, ZNF860, HS6ST2, USP39, EXOC6, RBAK, RPSAP31, ENSG00000264138,
LINC02995, TNFSF9, CCDC137P1, MINCR, PAAF1, CUL2, BFAR, COL4A2-AS1, MEOX1, NR2F2-AS1, SYNRG, MTRES1, CHRNB2, NPL, EPM2AIP1, ENSG00000219930, MIR4695, ENSG00000270412, GTF2H2C, SCUBE1-AS1, DSG2, ENSG00000253552, SERINC5, KLHL32, VPS9D1-AS1,
METTL24, P2RX5, APOC1, ESRG, LINC01802, TFAM, ELL3, RNU5D-1, POLR2J3-UPK3BL2, ENSG00000272086, NUMA1, UBOX5, MRPS18C, SRPK1, KCNJ2-AS1, ENSG00000280311, DUSP28, GPD2, AMHR2, TDG, PLCB2, MRM1, ENSG00000250330, ENSG00000255517, B3GALT2,
PARN, CYP4F2, KLHL12, GGCX, STX7, ASTILCS, EEF1AKMT1, PUM1, C1RL-AS1, ITFG2, ATXN2L, MPZL1, RNA5SP490, ENSG00000234588, RNU6-732P, ALKBH6, CD300A, SNX1, ENSG00000275419, ADAM15, AC009269.5, CCDC138, MRPS27, ENSG00000273637, SSPN,
CENPM, NDUFS4, AC007228.1, LBX2, ZNF891, NDUFB4, ENSG00000235182, RPL3, SLC9C2, PLD3, ENSG00000229944, ORMDL1P1, CT62, ENSG00000253630, ENSG00000245694, AC131212.1, PTPRE, ENSG00000269921, COX6B1, RNF217, HOXA1, EIF2B3, AC027801.3, RXFP3, GPRASP3,
BCL7A, HTR1D, KRT42P, ACVR2A, ETNPPL, TTC3, SQLE-DT, AC139493.2, CRIP3, GAREM2, ULBP1, RPS13P8, AC005921.2, SYCP2, CEP126, NKD1, RNF44, CD22, PRPF18, ICAM4-AS1, DNAAF3-AS1, SLC5A7, RN7SL444P, RSPH14, KCTD9,
AC015912.3, TAF15, AC017104.1, RN7SKP235, GLE1, AIFM1, LOC124904769, ENSG00000226045, ARID3C, ENSG00000270866, BMP8A, RASSF10, PRR15L, BMPR2, PFN1, ENSG00000232603, ARRB2, TMCO6, RNF149, LOC124900363, TMEM277P, SLC45A3, ENSG00000238141, ZSCAN2, FNDC4,
HBZ, NOP9, ENSG00000267852, ENSG00000255595, GRIK1-AS3, LINC00837, UBE2T, PLEKHF1, ELOVL3, ENSG00000264093, ENSG00000277971, ZNF501, ENSG00000213228, ENSG00000283403, RDH14, ZNF818P, MIR6081, RNU6-563P, MARCHF7, RASA3, MCU, GABPB2, TNF, CRYBB2P1, CD8B2,
PIGBOS1, MDC1, SLCO3A1, TMEM252-DT, Metazoa_SRP, RPL23AP71, LINC01126, RITA1, FIZ1, TAFAZZIN, ENSG00000265574, RBM22, ENSG00000232931, ENSG00000261732, ENSG00000264186, SLCO1A2, AC096736.2, PRR12, MRPL13, TTLL1, RAD21, IL17RA, BCL6, LAT2, PHTF1,
VAT1, ENSG00000280137, ELF1, MAFB, TSPAN17, MT-TL1, HMGN5, SF1, SCG5-AS1, LINC01503, AC012485.1, RTL8A, VAMP2, MIR548O, IGF2R, HPCAL4, MIR326, AL359258.2, PTPN13, MIR3190, GTSE1, AC026191.1, GABRD, LINC02259, ABI2,
GRIN2A, PMS2, GNG13, AC078795.3, THEM6, TULP3, AC004771.4, SPICE1, GASK1A, ATOH7, HOTAIRM1, ENSG00000235859, LINC00539, ENSG00000248846, CDC42EP4, CNTN2, AGPAT5, CCDC51, RRP8, ELK4, LINC02356, ENSG00000258256, RNF138P2, ZNF683, CARMIL2,
SATB1, ATF7IP, ENSG00000237557, GLTPD2, ERICH5, FAM215A, ENSG00000224448, ATG10, AC106028.2, ENSG00000225650, TTC39A, AC023946.1, LINC00870, RSPH1-DT, LYPLAL1, FLNA, SYT16, CISD1, MX1, MEGF8, ZNF766, PRR29, GTF2IP12, LINC02777, PRORP,
ENSG00000283245, AL590133.1, LMF2, ENSG00000256500, CEP44, AC005625.1, CAPN10-DT, RAB11B-AS1, ENSG00000279073, SNAP91, CR2, AC108693.2, CENPA, LOC124900311, ENSG00000223815, SND1, CPS1, DUSP3, PCDHGC3, SLC71A2, DNAJC6, RSPH1, PRDM15, AC018730.1, CR936218.1,
SCML1, PNOC, SRGAP2C, FER1L4, MOV10L1, AC104777.1, FLJ42393, ENSG00000280040, CSRP1, AL356133.2, ADAMTS10, MORF4L1P4, TMEM271, AC034102.3, NBR2, EPCAM, WDR74, ENSG00000250508, LINC01159, MICOS13, AC026803.2, PCDHB9, CDK5RAP3, INPP5F, AC004083.1,
APOLD1, NLE1, SQSTM1, VPS35, KIAA1614, ENSG00000260173, EIF5, DUS2, ENSG00000226415, LOC105372430, GNA13, C11orf91, LINC03036, ENSG00000280264, ENSG00000273331, PAX9, IGSF9B, GPR173, ENSG00000230438, KANK3, FBXO45, PLXNA2, ENSG00000250692, AC010761.1, GNL3L,
AC087190.2, LOC124905166, ATP1B1, ENSG00000273217, FAM86GP, DAPK2, TIMM17B, AL159972.1, ANKRD36C, RGCC, BARHL2, ENSG00000237934, MECR, STK17A, ZNHIT3, AC105390.1, RUNDC1, ZSCAN10, LINC02608, OR8A1, LDB2, MIR153-2, RNU6-588P, LINC02518, VPS13A,
ENSG00000262222, IGLV2-33, LLPH, AGR3, SNORA24B, ENSG00000272692, WDR24, RBSN, ARRDC3-AS1, RN7SL204P, CSH1, BRF1, ENSG00000232212, AL442071.1, GPLD1, MTND4LP23, C4orf51, PLEKHG1, STEAP2, ENSG00000217085, EXOSC8, PRKAR1B-AS2, RNF213, C12orf76, ISCU,
MIR4744, DYRK4, RXRG, CLMN, CIBAR1-DT, ENSG00000245112, HBS1L, JDP2, ENSG00000272980, ENSG00000253968, ENSG00000237456, TUBAL3, ATG16L1, LINC00463, RSBN1, ENSG00000223508, METTL4, KCP, SCAMP1-AS1, GJA1, FAM131A, ENSG00000272192, ENSG00000237160, ENSG00000279488, ENSG00000248375,
RPS3, MIR449A, AGAP2-AS1, EPPIN, AC099684.3, PDXP-DT, MIR526A1, SAP30, DNA2, PCDHA10, SLC16A14, PLPP4, ENSG00000251411, LINC01483, LRRC57, AL136360.2, ENSG00000253102, USHBP1, LINC02172, MIR4520-2, CELSR1, SCYL2P1, ALG10B, AC011816.2, SNX24,
OR8B6P, ENSG00000240048, ENSG00000279035, PRRC2C, AC092810.3, PYROXD1, EAF1, ENSG00000244265, AL022323.3, LONP2, KRT7-AS, PHLPP1, KBTBD6-DT, SRSF1, HSPD1, B4GAT1-DT, ESRP2, LRIG2-DT, ENSG00000225975, TLR9, ZC2HC1C, ENSG00000267321, CCDC68, SLC7A2-IT1, AC022400.4,
PRLR, ENSG00000259664, FLRT3, ENSG00000268173, SPATA1, VWC2, AC089999.2, ZNF562, AC009509.2, MAPK3, LKAAEAR1, BEGAIN, ENSG00000198211, ENO4, WWC2-AS1, EIF1AD, NAXE, COL4A1, RABL6, WASHC2C, LOC105371240, H3P33, ENSG00000269037, LRRK2, RNF10,
LINC02200, LOC124902815, MIR4434, NRIP3-DT, C12orf42, AL138831.1, TMED7-TICAM2, CIB2, CCND2, LINC01783, AC093512.1, INTS6-AS1, MIR181B2, RNU6-271P, AC013762.1, MTAP, RN7SL178P, UPB1, LSM3, ENSG00000259405, CAMK2N2, DHRS1, LOC105372988, CSTF2T, KICS2,
COX7CP3, AC118345.1, ENSG00000204685, ALAD, LOC105370185, LOC105372725, MAN1B1, TIMCC, HDAC8, MIR4645, AL035420.3, TP53TG1, MIR4478, IGF2BP3, LOC124902078, A1BG, LRIG1, GDA, PHAX, RNU6-836P, CHD9, LURAP1L, ENSG00000263884, AC026469.1, PDCD7,
CRELD1, MATN1, MIR5691, ENSG00000267047, PET117, DUSP10, LINC01145, ENSG00000213110, PRKD2, LNCPRESS1, ZNF83, MIEN1, CENPO, SIRAL2, MAGOH, HDAC11-AS1, CSKMT, TPRA1, CTXN2, AANAT, ENSG00000259863, GBE1, TM9SF1, AL162713.1, RMND1,
DNAJA2, RPN2, ENSG00000234261, RNU7-171P, H2AC25, ARHGEF6, ANG, SFSWAP, SPOPL, DBNL, AL133243.2, ENSG00000188459, SLC50A1, VPS54, TIMM8B, AC009159.2, ENSG00000267292, ENSG00000253771, ENSG00000213025, STMN3, CA11, ANKRD27, TIMELESS, ENSG00000274310, TRPC4,
ADNP-AS1, RN7SL468P, RN7SKP6, ENSG00000275038, WSB1, KCNJ2, EEF1A1P25, ALOX15, SMAD4, RNU6-1025P, ENSG00000226472, ENSG00000261485, ENSG00000235911, CATSPERD, TSPEAR-AS1, MIR6074, GBA2, ENSG00000218965, CCBE1, MAEL, ENSG00000224415, ENSG00000218617, ENSG00000259826, LOC124902828, AC117465.1,
AC011472.3, ACSL5, ENSG00000236277, GRM1, RNU7-151P, UTP23, STK11IP, ENSG00000255749, CLMP, LINC01800, GALNT4, LINC02620, LRRC41, SLC7A15P, LOC124903852, EFHD2, RPL32P27, BAG5, FABP5, MIR4999, LINC01739, LINC00538, BTG2-DT, SEMA3A, LHFPL2,
ENSG00000165121, LINC02090, ENSG00000255146, PIP4K2A, AC018552.2, ENSG00000228098, AGK, TOX2, AL137856.1, TMEM234, TBC1D8-AS1, LOC124901990, L2HGDH, ZNHIT1, PZP, KCNH6, ENSG00000258048, ALLC, SYT6, RCOR1, C22orf39, TBL1X, GOSR1, ZNF316, RNU7-60P,
C14orf39, LINC00629, RABEPK, ZNF45, USP6NL-AS1, ECE1-AS1, ENSG00000249786, AL157392.4, ENSG00000280331, ILK, CFAP300, AP003498.1, CCDC102A, HS1BP3, HMGA2-AS1, NTSR1, GORASP1, PSMG4, DAO, TTC33, RASSF8-AS1, ENSG00000226520, FRMD6-AS1, MIDEAS-AS1, SEC13,
ENSG00000230834, ENSG00000225264, PCTP, AC020911.1, ENSG00000229539, ENSG00000224078, AL136141.1, SZRD1, CAMK1, ZNF598, RPS11P1, AGT, AC022916.1, ENSG00000281332, HOXB9, PSMD2, AC020743.3, FBXO41, CYB5R3, PSMA5, YWHAQ, DHX29, AC005082.1, AC008799.2, EMC6,
ENSG00000271264, AL158151.3, LIPC-AS1, STAC3, LOC101929609, NCBP2, DISC1, MRPL9, PRNP, EFEMP2, HSPH1, IL17D, WDFY1, ENSG00000168746, CRPPA, TBCCD1, FDX1, CCAR2, VTCN1, ENSG00000275011, FARP1, RN7SKP222, AC002310.2, ENSG00000235351, SLC25A6,
ENSG00000258666, NALCN-AS1, MIR4466, MUC12-AS1, COPS6, SCN9A, SDHAP1, LOC105372441, RNU1-19P, FASN, CHD6, RIBC1, HLA-B, MIPEPP3, SPINK9, ACSBG1, NEUROG3, GPR3, TIMM17A, MRPS25, CKB, C4orf46, IL15, DDX3X, RNA5SP79,
BRF2, C12orf57, TRIP13, ENSG00000261420, AC008686.1, ENSG00000275785, SEPTIN5, ZDBF2, AC021713.1, JAK3, GSPT1, TRIM14, KRT17, AC015802.4, SNHG33, HSPB1, ZFP82, CKLF, ENSG00000198106, DLGAP1-AS3, SAXO6, MIAT, ENSG00000237892, RAB5IF, PCYOX1L,
SH3GL2, ZNF875, NAPSA, RSPO4, NSRP1, LPP, RPS13P7, TM2D1, NEUROG2-AS1, LGR4, PSCA, ID4, ENSG00000228770, LOC101927798, CAPRIN1, MEIG1, SNORD114-22, LOC105375366, ENSG00000259564, FHL2, DCAF15, HSD17B2, CHKB, ENSG00000199480, IQCE,
SMARCA5, ENSG00000280277, KRT18P32, ADAM9, WASH3P, NKD2, SLC43A3, SELENOW, SRD5A3-AS1, SUSD2, LINC01278, WASHC4, AC068014.1, CSTF3, APLF, LINC02002, CDIN1, LOC124900517, ZNF675, CCR3, FBL, MSTN, DNPH1, EMP3, ENSG00000280440,
FLCN, ACSM1, TUBD1, CLCN6, C1QTNF8, ENSG00000250711, NAT10, AL353593.1, PTPN11, TMC1, PTGES3L, ENSG00000244211, AP003419.2, ENSG00000235151, AC004825.2, PRKCB, ENSG00000273885, HRK, PDP2, MIR762HG, ENSG00000246334, AC132872.2, AMN, CENPS-CORT, LINC00917,
MADD, ATF5, ANKH, ZNF630, DNM1L, ENSG00000272297, NR2C1, CAMKV, LIN37, TRAFD1, CNGA3, ENSG00000260992, ALG10, ZNF169, LINC00112, ERCC1, TRAJ27, RNU6ATAC27P, IPO4, ENSG00000223586, RNU6-217P, ENSG00000228082, FEZF1, TERF2, ATP6V0E1,
ENSG00000237166, PRDM10-DT, TRMT6, MARVELD2, METTL16, UBXN7-AS1, RNU6-1009P, AC005920.3, ENSG00000242017, ID1, RNFT2, TRAJ48, ENSG00000231364, ENSG00000229457, HMOX2, AC131211.1, PGM2L1, IFT140, EML1, SLC12A7, PIGK, PSTK, RNA5SP432, ENSG00000235218, LRRC24,
WNK1, MPHOSPH6, C8orf88, MCHR1, GK5, ANGPT2, ARHGAP11A, NPTXR, ENSG00000258813, AP001109.1, SLC35D1, ENSG00000221961, PATL2, ENSG00000241022, RANBP10, TPM3P9, PLEKHF2, RN7SL657P, TECTA, TRAF3, RNF214, TM2D2, COL25A1-DT, CAV1, MTHFD2,
SKOR1-AS1, COG3, ENSG00000268163, MRPL10, ENSG00000233203, AC018755.1, LOC100420775, ZNF785, ANKRD34B, UBR5, SSR3, EXOC1, TDH-AS1, CDC40, SLC75A1, LINC02331, LINC02375, AC005920.4, OTULIN, ENSG00000249661, TES, ENSG00000258704, BBIP1, FITM1, PPT2,
EXTL3, RN7SL72P, CWC15, MCM7, OCIAD2, MRE11, SNORD95, SNHG28, ENSG00000228481, DIRAS1, AC233266.2, PSMD4, RYR3-DT, PRDM13, ANKRD45, VAX2, MIR4533, MIR302C, YLPM1, AC099681.2, ARPC1A, ASIC2, COPS9, PSMA6, DDERMMAL,
SNAI3, AC018809.1, LINC02873, RPL34P7, STYXL2, TSPAN18, TMIGD3, AC074044.1, A2M-AS1, RPL13P14, SPACA9, MS4A6A, LINC01281, ENSG00000275372, KIF12, SESTD1, TRBC2, MIR3202-2, ENSG00000253912, ENSG00000253111, SLFN13, SLC66A1LP, LOXHD1, PCOLCE2, DUSP8,
LOC102546299, PROS1, MTHFD1L, PTPRD-DT, MIR8065, ZDHHC24, OTUD6B-AS1, ENSG00000282024, RMRP, ENSG00000260892, PIP5KL1, SNAP47, AC012070.1, MIR152, ENSG00000238150, ZNF471, IFNGR2, RBM10, RUVBL1-AS1, PAQR9, AL161772.1, KIAA0087, NKX6-2, MIR219A1, AC012615.1,
PIAS2, PSMD11, VPS50, MTBP, BAMBI, ENSG00000280308, PALM2, ENSG00000248861, ATF6B, EYA2-AS1, LOC102723536, TMEFF1, ENSG00000253535, DNAL4, GH2, AL158211.3, SAMD8, PRKG2, MYT1, IGKV1-5, ENSG00000177822, MIR6833, ENSG00000259196, LRRC9, MORN4
